# FIZ1 (FLT3 interacting zinc finger 1)

Organism: Homo sapiens
Source: ChEA3, ARCHS4 co-expression library
Content: the 300 genes whose expression follows the factor's most closely across public RNA-seq samples

Co-expressed genes (300):
ZNF598 SHISA8 UBALD2 ZNF865 CIC PRR12 SCAF1 U2AF2 ERF AKT1S1 ZNF316 FBRSL1 NACC1 GSK3A ZNF787 FBXL19 PRRC2A IRF2BP1 PPP6R1 ATXN7L3 ATN1 BAG6 ZMIZ2 FRMD8P1 ARF3
TRAK1 FBRS STRN4 ARHGDIA BTBD2 INTS1 TRIM28 KLF16 PCNX3 CENPB UBALD1 CHERP TMEM259 REXO1 CTDNEP1 PRPF19 HNRNPUL1 SCRIB HCFC1 NELFB SF3A2 PPP1R9B KMT2B PTPN23 PPP1R12C
NCOR2 MLLT1 UPF1 GNB2 PRKCSH RAB35 MAZ GIT1 SF1 RAVER1 ANAPC2 REPIN1 SLC2A4RG MED25 MIDN TRAF7 SNRNP70 TAOK2 SBF1 DPF3 SYMPK DCAF15 GRINA CAPN15 HNRNPL
LRFN4 BCL9L CLUH NEURL4 SAMD1 DVL1 UBTF BTBD10 TNRC18 SART1 INPPL1 CAPNS1 WIZ CNOT3 RPL28 TLE5 ZC3H7B OGFR UBE2M SSBP4 ATXN2L PRKACA PBX2 SH3BP5L CSNK1G2
RPL18AP14 ZDHHC8 PLEKHM2 MBD3 WASH5P MARK2 SZRD1 SREBF2 SLC4A2 HDGF PKN1 ZNF358 MOGS ZNF646 PTPA KLC2 ZNF512B SYNGAP1 MTA1 ATP6V0C PIP5K1C CARM1 TAF15 DAZAP1 LENG8
CIZ1 EPN1 CPSF7 DUS1L PTOV1 MINK1 RPL23AP42 SBNO2 RAI1 TNK2 MAPK8IP3 SF3A1 HNRNPUL2 MTA2 ANKRD52 ULK1 RNF187 MAP7D1 CPSF1 RABL6 PITPNM1 GNB1 STK11 RPS6KA4 CHMP4B
RNF44 POLRMT TCF3 PTMS ARFGAP1 RECQL4 ACIN1 WDTC1 CEP170B POM121 GIGYF1 SREBF1 SETD1A DGKZ ILF3 TNPO2 AKT1 LRP3 SMG5 PHRF1 ZYX ZBTB7B PNPLA6 DYNLL2 MEPCE
NDOR1 MAP3K11 PKD1P1 NOP9 GRK2 LSM14B MAP2K2 CLASRP INO80E DNM2 RAB1B MAFK IRAK1 VARS1 MBD6 CLCN7 ELK1 ZNF777 SEPTIN9 APH1A HIRA H2AX CSNK1D DVL3 HNRNPAB
CLPTM1 SKI LMNB2 ZNF768 SH3GLB2 CCDC97 LZTS2 PABPN1 PGAP6 RAB11FIP3 ATAD3A DNAJC5 CABIN1 FUS CDK11B PCBP1 TBC1D10B ACAP3 MID1IP1 CAMTA2 KMT2D ARHGEF2 PRRC2B OR8B8 SRF
SIX5 TELO2 PYGO2 GPR137 KDM5C SUPT6H PNMA6A MLLT6 UBQLN4 ABHD17A HDAC7 ACTN4 TFE3 ADGRL1 USP5 RAB40C SH3GL1 GATAD2A GLYR1 ATP13A1 SENP3 FAM168B MIB2 MEN1 MYBBP1A
RANGAP1 YKT6 DGCR2 CCDC71 PPFIA3 EEF2 PIK3R2 HNRNPUL2-BSCL2 XAB2 LONP1 CSK SRRT PPDPF HDAC10 KIFC2 ATP13A2 B4GALT2 INCENP DNAJB2 TSSK5P HSF1 SACK1H MEF2D CUL7 IER5L
SEC16A AP1S1 RNF40 MBOAT7 RAB5C NUCB1 FZR1 RBM15B LDB1 NFIC INF2 RING1 ZER1 DOT1L AP3D1 PACS1 PES1 GANAB MAP2K7 ITPK1 MGAT4B SRCAP GIPC1 PSMD3 NHSL3
